Organism: Homo sapiens
Source: DisGeNET, all sources
Class: Neoplastic Process

Score below 0.1, mostly text-mined (15):
NAT2 CYP2E1 CELSR3 CELSR2 FLT1 GSTM1 GSTM3 GSTP1 NRAS WNT5A SEMA6C PID1 DNER PRICKLE2 CD24

Disease: Adult Brain Neoplasm
UMLS: C0220624
